# cis-stilbene-oxide hydrolase activity

Organism: Caenorhabditis elegans
Source: Gene Ontology annotations
Aspect: molecular function
Evidence codes: IEA electronic annotation

Catalysis of the reaction: cis-stilbene oxide + H2O = (+)-(1R,2R)-1,2-diphenylethane-1,2-diol.

Genes annotated directly (2):
- C45B11.6 (Epoxide hydrolase): enables, IEA
- W01A11.1 (Epoxide hydrolase;Microsomal epoxide hydrolase): enables, IEA

Identifier: GO:0033961
Parent terms: is a epoxide hydrolase activity
